Organism: Rattus norvegicus
Source: Gene Ontology annotations
Aspect: molecular function
Evidence codes: IBA biological aspect of ancestor; IDA direct assay; IEA electronic annotation; ISO sequence orthology; ISS sequence or structural similarity; TAS traceable author statement

Genes annotated directly (14):
- Arpp19 (cAMP-regulated phosphoprotein 19): enables, IBA; ISO
- Cabin1 (calcineurin binding protein 1): enables, TAS PMID:12114545
- Ensa (endosulfine alpha): enables, IBA
- Phactr3: enables, TAS PMID:12925532; TAS PMID:15107502
- Ppp1r10: enables, IDA PMID:24591642; IDA PMID:9461602; IEA; ISO
- Ppp1r11: enables, TAS PMID:11130983; IEA; ISO
- Ppp1r14a: enables, TAS PMID:12359219
- Ppp1r14bl: enables, IEA
- Ppp1r14bl1: enables, IEA
- Ppp1r1b: enables, TAS PMID:12466426; IEA; IBA; ISO
- Ppp1r26: enables, IEA
- Ppp1r9b: enables, IDA PMID:12016225
- Prr3 (proline rich 3): enables, IBA
- Ptn (pleiotrophin): enables, ISS; ISO

Genes annotated directly: enables, ISO (11):
- Tiprl (TOR signaling pathway regulator)
- Mgat5 (alpha-1,6-mannosylglycoprotein 6-beta-N-acetylglucosaminyltransferase)
- Pabir1
- Cmya5 (cardiomyopathy associated 5)
- Cip2a
- Sirpa (signal-regulatory protein alpha)
- Lgals3 (galectin 3)
- Ywhae (tyrosine 3-monooxygenase/tryptophan 5-monooxygenase activation protein, epsilon)
- Cry2 (cryptochrome circadian regulator 2)
- Ppp4r4
- Bod1 (biorientation of chromosomes in cell division 1)

Genes annotated directly: enables, IEA; ISO (7):
- Ywhab (tyrosine 3-monooxygenase/tryptophan 5-monooxygenase activation protein, beta)
- Ppme1
- Tmem225 (transmembrane protein 225)
- Rcan1 (regulator of calcineurin 1)
- Lmtk2 (lemur tyrosine kinase 2)
- Ppp1r17
- Hsp90b1 (heat shock protein 90 beta family member 1)

Genes annotated directly: enables, IEA; IBA (4):
Ppp1r1a, Ppp1r1c, Ppp1r2, Ppp1r2l1

Further genes annotated to more specific terms (8):
- Trir (telomerase RNA component interacting RNase)
- Ppp1r14d
- Pabir2 (PABIR family member 2)
- Ppp1r14c
- Ppp1r14b
- Tprn (taperin)
- Pabir3 (PABIR family member 3)
- Myoz1 (myozenin 1)

GO term: protein phosphatase inhibitor activity
Binds to and stops, prevents or reduces the activity of a protein phosphatase.
Identifier: GO:0004864
Synonyms: phosphoprotein phosphatase inhibitor activity
Parent terms: is a phosphatase inhibitor activity; is a protein phosphatase regulator activity
Child terms with annotated genes: protein serine/threonine phosphatase inhibitor activity (14)
